microRNA set: GO0046696 lipopolysaccharide receptor complex
Species: Homo sapiens
Database: miEAA, miRWalk GO mature

microRNAs (17):
hsa-let-7i, hsa-let-7i-5p, hsa-miR-1-3p, hsa-miR-100-5p, hsa-miR-125b-5p, hsa-miR-146a-5p, hsa-miR-16-5p, hsa-miR-197-3p, hsa-miR-21-5p, hsa-miR-214-3p, hsa-miR-324-5p, hsa-miR-331-3p, hsa-miR-335-5p, hsa-miR-33a-5p, hsa-miR-340-5p, hsa-miR-375-3p, hsa-miR-744-5p
